decreased eye pigmentation
Mus musculus, Mouse Genome Informatics, Mammalian Phenotype annotations of single-gene genotypes

the eye has less pigmentation than normal with a possible range of color from dark red, somewhat reduced in pigment, to pink, typical of albinism or ocular albinism

Identifier: MP:0005172
Synonyms: reduced eye pigmentation
Parent terms: is a abnormal eye pigmentation; is a hypopigmentation

Genes whose perturbation gives this phenotype (27):
- chtl: chtl<2J>/chtl<2J>
- Oca2 (oculocutaneous albinism II): Oca2<p-s>/Oca2<p-s> PMID:14402638; Oca2<p-6H>/Oca2<p-6H> PMID:5565073; Oca2<p-dn>/Oca2<p-dn>; 20 more
- Lyst (lysosomal trafficking regulator): Lyst<bg-10J>/Lyst<bg-10J>; Lyst<bg-Lac>/Lyst<bg-Lac>; Lyst<bg-2J>/Lyst<bg-2J>
- Gas1 (growth arrest specific 1): Gas1<tm1Fan>/Gas1<tm1Fan> PMID:11456442
- Hps1 (HPS1, biogenesis of lysosomal organelles complex 3 subunit 1): Hps1<ep>/Hps1<ep> PMID:6031677
- Bloc1s5 (biogenesis of lysosomal organelles complex-1, subunit 5, muted): Bloc1s5<mu>/Bloc1s5<mu> PMID:11912185
- Nf1 (neurofibromin 1): Nf1<tm1Fcr>/Nf1<tm1.1Par> PMID:11297510
- Hps5 (HPS5, biogenesis of lysosomal organelles complex 2 subunit 2): Hps5<ru2-hz>/Hps5<ru2-hz>; Hps5<ru2-mr>/Hps5<ru2-mr>; Hps5<ru2-r>/Hps5<ru2-r>; 2 more
- rdp: rdp/rdp
- Tyr (tyrosinase): Tyr<c-20J>/Tyr<c-20J>; Tyr<c-Brd>/Tyr<c-Brd> PMID:10325425; Tyr<c-h>/Tyr<c-h>; 5 more
- Ap3d1 (adaptor-related protein complex 3, delta 1 subunit): Ap3d1<mh>/Ap3d1<mh> PMID:4448900
- Cal7: Cal7/Cal7<+>
- Tyrp1 (tyrosinase-related protein 1): Tyrp1<b>/Tyrp1<b-11PU>; Tyrp1<b>/Tyrp1<b-11R30M>; Tyrp1<b>/Tyrp1<b-12PU>; 43 more
- Slc45a2 (solute carrier family 45, member 2): Slc45a2<uw-Btlr>/Slc45a2<uw-Btlr>; Slc45a2<uw-2Btlr>/Slc45a2<uw-2Btlr>; Slc45a2<uw-3Btlr>/Slc45a2<uw-3Btlr>; 4 more
- Bloc1s6 (biogenesis of lysosomal organelles complex-1, subunit 6, pallidin): Bloc1s6<pa>/Bloc1s6<pa> PMID:17807638
- Hps6 (HPS6, biogenesis of lysosomal organelles complex 2 subunit 3): Hps6<ru-7J>/Hps6<ru-7J>; Hps6<ru-6J>/Hps6<ru-6J>; Hps6<ru-8J>/Hps6<ru-8J>; 2 more
- Bloc1s4 (biogenesis of lysosomal organelles complex-1, subunit 4, cappuccino): Bloc1s4<cno>/Bloc1s4<cno> PMID:11110696
- Prkcq (protein kinase C, theta): Prkcq<tm1Litt>/Prkcq<tm1Litt> PMID:26978024
- uwl: uwl/uwl
- Sema4a (sema domain, immunoglobulin domain (Ig), transmembrane domain (TM) and short cytoplasmic domain, (semaphorin) 4A): Sema4a<Gt(OST393408)Lex>/Sema4a<Gt(OST393408)Lex> PMID:15277503
- Dtnbp1 (dystrobrevin binding protein 1): Dtnbp1<sdy>/Dtnbp1<sdy>
- Pax6 (paired box 6): Pax6<Sey>/Pax6<Sey> PMID:3794606
- Mitf (melanogenesis associated transcription factor): Mitf<Mi-Crc>/Mitf<Mi-Crc>; Mitf<Mi-wh>/Mitf<Mi-wh> PMID:4392283; Mitf<Mi-wh>/Mitf<+> PMID:18902556; 18 more
- Tpcn2 (two pore segment channel 2): Tpcn2<em1Lwbch>/Tpcn2<em1Lwbch> PMID:36641477; Tpcn2<em1Lwbch>/Tpcn2<+> PMID:36641477
- Vsx2 (visual system homeobox 2): Vsx2<or-J>/Vsx2<or-J> PMID:827941
- Rab38 (RAB38, member RAS oncogene family): Rab38<cht>/Rab38<cht> PMID:18832574
- Ap3b1 (adaptor-related protein complex 3, beta 1 subunit): Ap3b1<pe>/Ap3b1<pe>; Ap3b1<pe-rim2>/Ap3b1<pe-rim2> PMID:9434937; Ap3b1<pe-10J>/Ap3b1<pe-10J>
